PMC6612641-ACEL-18-e12970-s012.xlsx-IS Connectivity notes-IS Down - USED CM Database
Homo sapiens, Enrichr library Rummagene signatures

Study: PMC6612641
Set type: gene sets mined from supplementary tables of open-access papers
Resource: https://rummagene.com/

Labelled down (114):
- ABHD2 (abhydrolase domain containing 2, acylglycerol lipase)
- AGL (amylo-alpha-1,6-glucosidase and 4-alpha-glucanotransferase)
- AK1 (adenylate kinase 1)
- ANKS1B (ankyrin repeat and sterile alpha motif domain containing 1B)
- ASCC1 (activating signal cointegrator 1 complex subunit 1)
- ATP1A1 (ATPase Na+/K+ transporting subunit alpha 1)
- ATP1B3 (ATPase Na+/K+ transporting subunit beta 3)
- B4GALT6 (beta-1,4-galactosyltransferase 6)
- BPGM (bisphosphoglycerate mutase)
- CAB39L (calcium binding protein 39 like)
- CACNB1 (calcium voltage-gated channel auxiliary subunit beta 1)
- CCDC25 (coiled-coil domain containing 25)
- CCDC69 (coiled-coil domain containing 69)
- CD151 (CD151 molecule (Raph blood group))
- CD38 (CD38 molecule)
- CD99 (CD99 molecule (Xg blood group))
- CDK14 (cyclin dependent kinase 14)
- CEBPG (CCAAT enhancer binding protein gamma)
- CERS6 (ceramide synthase 6)
- COL15A1 (collagen type XV alpha 1 chain)
- COL5A2 (collagen type V alpha 2 chain)
- COL6A1 (collagen type VI alpha 1 chain)
- CORO1C (coronin 1C)
- CYFIP1 (cytoplasmic FMR1 interacting protein 1)
- DAAM1 (dishevelled associated activator of morphogenesis 1)
- DAPK1 (death associated protein kinase 1)
- DHRS7 (dehydrogenase/reductase 7)
- E2F3 (E2F transcription factor 3)
- ECT2 (epithelial cell transforming 2)
- EDEM3 (ER degradation enhancing alpha-mannosidase like protein 3)
- EML4 (EMAP like 4)
- ERBB3 (erb-b2 receptor tyrosine kinase 3)
- EZR (ezrin)
- FARP2 (FERM, ARH/RhoGEF and pleckstrin domain protein 2)
- FAT1 (FAT atypical cadherin 1)
- FERMT2 (FERM domain containing kindlin 2)
- G0S2 (G0/G1 switch 2)
- GPD1 (glycerol-3-phosphate dehydrogenase 1)
- GRB14 (growth factor receptor bound protein 14)
- GRIA3 (glutamate ionotropic receptor AMPA type subunit 3)
- GSR (glutathione-disulfide reductase)
- GTF2E1 (general transcription factor IIE subunit 1)
- HEXIM1 (HEXIM P-TEFb complex subunit 1)
- HOMER1 (homer scaffold protein 1)
- ITIH5 (inter-alpha-trypsin inhibitor heavy chain 5)
- KCNN3 (potassium calcium-activated channel subfamily N member 3)
- KLHL2 (kelch like family member 2)
- KPNA2 (karyopherin subunit alpha 2)
- LAMB2 (laminin subunit beta 2)
- LDHA (lactate dehydrogenase A)
- LGALS1 (galectin 1)
- LRRFIP2 (LRR binding FLII interacting protein 2)
- LRRN3 (leucine rich repeat neuronal 3)
- MAP7D1 (MAP7 domain containing 1)
- MAPKAP1 (MAPK associated protein 1)
- MAPRE3 (microtubule associated protein RP/EB family member 3)
- MAST3 (microtubule associated serine/threonine kinase 3)
- MCC (MCC regulator of Wnt signaling pathway)
- ME2 (malic enzyme 2)
- MRC2 (mannose receptor C-type 2)
- MSTN (myostatin)
- MTDH (metadherin)
- MTRF1 (mitochondrial translation release factor 1)
- MUSK (muscle associated receptor tyrosine kinase)
- MYBPC2 (myosin binding protein C2)
- MYL1 (myosin light chain 1)
- NCAM1 (neural cell adhesion molecule 1)
- NDUFAF5 (NADH:ubiquinone oxidoreductase complex assembly factor 5)
- NETO2 (neuropilin and tolloid like 2)
- NIN (ninein)
- NLK (nemo like kinase)
- NSF (N-ethylmaleimide sensitive factor, vesicle fusing ATPase)
- NUCB2 (nucleobindin 2)
- PDHX (pyruvate dehydrogenase complex component X)
- PDLIM7 (PDZ and LIM domain 7)
- PGK1 (phosphoglycerate kinase 1)
- PHKB (phosphorylase kinase regulatory subunit beta)
- PKM (pyruvate kinase M1/2)
- PLPP1 (phospholipid phosphatase 1)
- PLXDC1 (plexin domain containing 1)
- PMEPA1 (prostate transmembrane protein, androgen induced 1)
- PON2 (paraoxonase 2)
- PPP2R5C (protein phosphatase 2 regulatory subunit B'gamma)
- PRKN (parkin RBR E3 ubiquitin protein ligase)
- PSTPIP2 (proline-serine-threonine phosphatase interacting protein 2)
- RAB29 (RAB29, member RAS oncogene family)
- RAB30 (RAB30, member RAS oncogene family)
- RCBTB1 (RCC1 and BTB domain containing protein 1)
- RND3 (Rho family GTPase 3)
- RNF10 (ring finger protein 10)
- ROBO1 (roundabout guidance receptor 1)
- RXRG (retinoid X receptor gamma)
- SEC61A1 (SEC61 translocon subunit alpha 1)
- SEPTIN11 (septin 11)
- SFRP4 (secreted frizzled related protein 4)
- SLC16A10 (solute carrier family 16 member 10)
- SLC4A4 (solute carrier family 4 member 4)
- SOS2 (SOS Ras/Rho guanine nucleotide exchange factor 2)
- SPARC (secreted protein acidic and cysteine rich)
- SSX2IP (SSX family member 2 interacting protein)
- STK38 (serine/threonine kinase 38)
- STK38L (serine/threonine kinase 38 like)
- SYNC (syncoilin, intermediate filament protein)
- SZRD1 (SUZ RNA binding domain containing 1)
- TANC2 (tetratricopeptide repeat, ankyrin repeat and coiled-coil containing 2)
- TSPAN15 (tetraspanin 15)
- TSPAN3 (tetraspanin 3)
- TSPAN9 (tetraspanin 9)
- TULP4 (TUB like protein 4)
- VCL (vinculin)
- WWOX (WW domain containing oxidoreductase)
- ZEB1 (zinc finger E-box binding homeobox 1)
- ZMAT3 (zinc finger matrin-type 3)
- ZMYM2 (zinc finger MYM-type containing 2)
